Curated Gene Ontology annotations of one organism
Evidence codes: ISS sequence or structural similarity

symbiont-mediated suppression of host JAK-STAT cascade via inhibition of STAT1 activity (biological process, GO:0039563)
- P/V/C (Protein C): involved in, ISS

Organism: Human parainfluenza virus 1 (C35)
